Organism: Drosophila melanogaster
Source: FlyEnrichr library GO Biological Process 2018
Set type: genes annotated to a Gene Ontology biological process

Genes (26):
- Ac3 (Adenylate cyclase 3)
- Ac78C (Adenylyl cyclase 78C)
- amn (amnesiac)
- CG10738 (uncharacterized protein)
- CG16721 (uncharacterized protein)
- CG31183 (uncharacterized protein)
- CG3216 (uncharacterized protein)
- CG34357 (uncharacterized protein)
- CG42260 (uncharacterized protein)
- CG42637 (uncharacterized protein)
- CG43373 (uncharacterized protein)
- CngA (Cyclic nucleotide-gated ion channel subunit A)
- CngB (Cyclic nucleotide-gated ion channel subunit B)
- Cngl (Cyclic nucleotide-gated ion channel-like)
- dnc (dunce)
- Gyc32E (Guanylyl cyclase at 32E)
- Gyc76C (Guanylyl cyclase at 76C)
- Gycbeta100B (Guanylyl cyclase beta-subunit at 100B)
- hang (hangover)
- Lgr1 (Leucine-rich repeat-containing G protein-coupled receptor 1)
- Lgr3 (Leucine-rich repeat-containing G protein-coupled receptor 3)
- Nf1 (Neurofibromin 1)
- Pka-C1 (Protein kinase, cAMP-dependent, catalytic subunit 1)
- Pka-R1 (Protein kinase, cAMP-dependent, regulatory subunit type 1)
- Pka-R2 (Protein kinase, cAMP-dependent, regulatory subunit type 2)
- rut (rutabaga)

Gene list: cyclic-nucleotide-mediated signaling (GO:0019935)
